Disease: Mucolipidosis Type IV
Species: Homo sapiens
Database: DisGeNET, all sources
UMLS: C0238286
Class: Disease or Syndrome

Score 0.3 or more (1):
MCOLN1

Score below 0.1, mostly text-mined (21):
- TYRP1 (tyrosinase related protein 1)
- TBPL1 (TATA-box binding protein like 1)
- MCOLN3 (mucolipin TRP cation channel 3)
- TFEB (transcription factor EB)
- MCOLN2 (mucolipin TRP cation channel 2)
- APOB (apolipoprotein B)
- EPHA3 (EPH receptor A3)
- MTOR (mechanistic target of rapamycin kinase)
- GAST (gastrin)
- GJB2 (gap junction protein beta 2)
- HEXA (hexosaminidase subunit alpha)
- HSPD1 (heat shock protein family D (Hsp60) member 1)
- LSAMP (limbic system associated membrane protein)
- NEB (nebulin)
- PKD2 (polycystin 2, transient receptor potential cation channel)
- SLC30A3 (solute carrier family 30 member 3)
- GJB6 (gap junction protein beta 6)
- CRTC1 (CREB regulated transcription coactivator 1)
- LAMP3 (lysosome associated membrane protein 3)
- HSPA14 (heat shock protein family A (Hsp70) member 14)
- TMEM163 (transmembrane protein 163)
